Therapeutic Target Database, patented-recorded target

Drugs by highest clinical status
Patented: PMID26004420-Compound-US20140309213B (inhibitor); PMID26004420-Compound-WO2013062900A (inhibitor); PMID26004420-Compound-WO2014099633D (inhibitor); PMID26004420-Compound-WO2013028474C (inhibitor); PMID26004420-Compound-WO2015017305F (inhibitor); PMID26004420-Compound-U2014S0288042C (inhibitor); PMID26004420-Compound-WO2013062900B (inhibitor); PMID26004420-Compound-WO2010129379A (inhibitor); PMID26004420-Compound-US20140142115C (inhibitor); PMID26004420-Compound-WO2014015495A (inhibitor); PMID26004420-Compound-WO2012058134C (inhibitor); PMID26004420-Compound-WO2013062892E (inhibitor); PMID26004420-Compound-US20140031349B (inhibitor); PMID26004420-Compound-WO2014150132C (inhibitor); PMID26004420-Compound-WO2013039802C (inhibitor); PMID26004420-Compound-WO2014099633E (inhibitor); PMID26004420-Compound-WO2014085210B (inhibitor); PMID26004420-Compound-WO2013039802B (inhibitor); PMID26004420-Compound-U2014S0288042A (inhibitor); PMID26004420-Compound-WO2014126944A (inhibitor); PMID26004420-Compound-WO2014150132B (inhibitor); PMID26004420-Compound-WO2015017305E (inhibitor); PMID26004420-Compound-WO2013039802A (inhibitor); PMID26004420-Compound-WO2013062892D (inhibitor); PMID26004420-Compound-WO2014126944B (inhibitor); PMID26004420-Compound-WO2010129379C (inhibitor); PMID26004420-Compound-WO2012058116B (inhibitor); PMID26004420-Compound-US20140336177D (inhibitor); PMID26004420-Compound-WO2013028474B (inhibitor); PMID26004420-Compound-WO2014015495B (inhibitor); PMID26004420-Compound-WO2010129379B (inhibitor); PMID26004420-Compound-US20140275020E (inhibitor); PMID26004420-Compound-US20140309213A (inhibitor); PMID26004420-Compound-US20140031349C (inhibitor); PMID26004420-Compound-US20140031349D (inhibitor); PMID26004420-Compound-WO2012058116C (inhibitor); PMID26004420-Compound-WO2012058116A (inhibitor); PMID26004420-Compound-WO2014085210C (inhibitor); PMID26004420-Compound-WO2015017305D (inhibitor); PMID26004420-Compound-WO2014015495D (inhibitor); PMID26004420-Compound-WO2012058134A (inhibitor); PMID26004420-Compound-WO2013062900C (inhibitor); PMID26004420-Compound-US20140031349A (inhibitor); PMID26004420-Compound-US20140275020D (inhibitor); PMID26004420-Compound-US20140142115B (inhibitor); PMID26004420-Compound-WO2014015495C (inhibitor); PMID26004420-Compound-WO2014085210A (inhibitor); PMID26004420-Compound-US20140142115A (inhibitor); PMID26004420-Compound-WO2014150132A (inhibitor); PMID26004420-Compound-US20140336177E (inhibitor); PMID26004420-Compound-WO2012058134B (inhibitor); PMID26004420-Compound-WO2013028474A (inhibitor)
Investigative: VU591 (blocker (channel blocker))

Function: Inward rectifier potassium channels are characterized by a greater tendency to allow potassium to flow into the cell rather than out of it. Their voltage dependence is regulated by the concentration of extracellular potassium; as external potassium is raised, the voltage range of the channel opening shifts to more positive voltages. The inward rectification is mainly due to the blockage of outward current by internal magnesium. This channel is activated by internal ATP and can be blocked by external barium. In the kidney, probably plays a major role in potassium homeostasis.
Class: Inward rectifier potassium channel
Synonyms: ROMK1; Potassium channel, inwardly rectifying subfamily J member 1; Inward rectifier K(+) channel Kir1.1; ATP-sensitive inward rectifier potassium channel 1
Gene: KCNJ1
Target: Inward rectifier potassium channel Kir1.1 (KCNJ1)
